microRNA set: negative regulation of cytoskeleton organization
Species: Homo sapiens
Database: miEAA, miRPathDB GO Biological process mature

microRNAs (4):
hsa-miR-130a-3p, hsa-miR-144-5p, hsa-miR-125b-1-3p, hsa-miR-34a-5p
